USP9X (Homo sapiens): relations recorded in curated interaction databases

USP9X interacts with ABT1 (BioGRID) [PMID 33961781]; ACOT8 (DIP) [PMID 26596467]; ADNP (BioGRID) [PMID 35831314]; AFDN (BioGRID/HPRD) [PMID 9722616, 10620020]; AGPS (BioGRID) [PMID 34079125]; AHCYL1 (BioGRID) [PMID 22939629, 35831314]; AKAP1 (BioGRID) [PMID 34079125]; ALDH1A3 (BioGRID) [PMID 30958800]; ALDH1L1 (BioGRID) [PMID 29979702]; ALKBH3 (BioGRID) [PMID 25944111]; ALKBH5 (BioGRID) [PMID 36239338]; AMBRA1 (BioGRID) [PMID 30166453]; AMOT (BioGRID) [PMID 27462448, 28720576]; AMOTL1 (BioGRID) [PMID 28720576]; AMOTL2 (BioGRID) [PMID 26598551, 28720576, 29183995]; ANK3 (BioGRID) [PMID 32460012]; ANKRD55 (BioGRID) [PMID 31620119]; ANPEP (BioGRID) [PMID 34709727]; ARID4B (BioGRID) [PMID 35831314]; ARIH1 (BioGRID) [PMID 35831314]; ARL6IP5 (BioGRID) [PMID 22939629]; ARRDC3 (BioGRID) [PMID 29416926]; ASB15 (BioGRID) [PMID 24337577]; ATP2A1 (BioGRID) [PMID 34079125]; ATP6V1F (BioGRID) [PMID 22939629].
USP9X interacts with ATXN10 (BioGRID) [PMID 30584065]; AURKA (BioGRID) [PMID 23443559, 32989298]; AXIN1 (IntAct) [PMID 17510365, 22682247]; AXL (IntAct/BioGRID) [PMID 35384245]; BAG3 (BioGRID) [PMID 27120977]; BAIAP2 (HPRD) [PMID 14676191]; BAK1 (DIP) [PMID 20023629]; BAP1 (BioGRID) [PMID 35446349]; BCL10 (BioGRID) [PMID 23690623]; BCL9 (BioGRID) [PMID 31073027]; BIRC2 (IntAct/BioGRID) [PMID 23524849]; BIRC3 (IntAct/BioGRID) [PMID 23524849, 30948266]; BIRC5 (BioGRID) [PMID 16322459]; BPTF (BioGRID) [PMID 35831314]; BRCA1 (BioGRID) [PMID 31512408]; BRSK1 (IntAct/BioGRID) [PMID 32707033]; CAMKV (IntAct/BioGRID) [PMID 32707033]; CAND1 (IntAct/BioGRID) [PMID 21145461]; CASP4 (IntAct/BioGRID) [PMID 17353931]; CCDC8 (BioGRID) [PMID 24711643]; CCNF (BioGRID) [PMID 36114006]; CCT4 (BioGRID) [PMID 22863883]; CD274 (BioGRID) [PMID 29992764]; CD74 (IntAct) [PMID 30833792]; CDC42 (BioGRID/HPRD) [PMID 14676191, 31871319].
USP9X interacts with CDH1 (BioGRID) [PMID 14742711]; CEP170 (BioGRID) [PMID 30584065]; CEP290 (BioGRID) [PMID 30584065]; CEP55 (BioGRID) [PMID 28620049]; CFTR (IntAct/BioGRID) [PMID 17110338, 26618866, 31324722, 36012204]; CHMP4B (BioGRID) [PMID 31586073]; CHUK (HPRD) [PMID 14743216]; CLK3 (IntAct/BioGRID) [PMID 23602568, 32707033]; CNR2 (IntAct/BioGRID) [PMID 31616248]; COPS2 (BioGRID) [PMID 35831314]; COPS3 (BioGRID) [PMID 35831314]; COPS4 (BioGRID) [PMID 35831314]; COPS5 (BioGRID) [PMID 35831314]; COPS6 (BioGRID) [PMID 35831314]; CPNE2 (BioGRID) [PMID 33961781]; CRNKL1 (BioGRID) [PMID 35831314]; CRY1 (BioGRID) [PMID 25756610]; CRY2 (BioGRID) [PMID 25756610]; CSNK1E (IntAct/BioGRID) [PMID 23455922, 32707033]; CTNNB1 (BioGRID/HPRD) [PMID 10620020, 14742711, 26717875, 27783990, 31073027, 34097426]; CUL3 (IntAct/BioGRID) [PMID 21145461, 35563538]; CUL4A (BioGRID) [PMID 36688959]; CYFIP1 (HPRD) [PMID 14676191]; CYFIP2 (HPRD) [PMID 14676191]; DCAF6 (BioGRID) [PMID 22863883, 36688959].
USP9X interacts with DCX (BioGRID/HPRD) [PMID 15607950]; DDRGK1 (BioGRID) [PMID 32807901]; DDX20 (BioGRID) [PMID 23112048]; DDX3X (BioGRID) [PMID 34606682]; DDX60 (IntAct) [PMID 30833792]; DGKG (BioGRID) [PMID 33961781]; DOCK7 (HPRD) [PMID 14676191]; DPPA4 (BioGRID) [PMID 26687479]; DVL2 (BioGRID) [PMID 31340145]; EAPP (BioGRID) [PMID 35831314]; ECH1 (IntAct) [PMID 29426014]; ECI2 (IntAct) [PMID 29426014]; ECPAS (IntAct/BioGRID) [PMID 26496610]; ECT2 (BioGRID) [PMID 22990118, 31586073]; EEF1D (BioGRID) [PMID 35831314]; EFTUD2 (BioGRID) [PMID 22939629, 28515276, 35831314]; EGFR (BioGRID) [PMID 23956138]; EGLN3 (BioGRID) [PMID 26972000, 34112167]; EIF4B (BioGRID) [PMID 29228324, 33961781]; ELP1 (BioGRID) [PMID 18303054]; EMD (BioGRID) [PMID 34079125]; EP300 (BioGRID) [PMID 33742100]; ERBB2 (IntAct/BioGRID) [PMID 35384245]; ERG (BioGRID) [PMID 24591637, 27626314]; ESR2 (BioGRID) [PMID 29509190].
USP9X interacts with FAM168A (BioGRID) [PMID 33961781]; FBXW7 (BioGRID/HPRD) [PMID 14743216, 29346117]; FGFR3 (IntAct/BioGRID) [PMID 35384245]; FLI1 (BioGRID) [PMID 36330954]; FLT1 (IntAct/BioGRID) [PMID 35384245]; FLT3 (IntAct/BioGRID) [PMID 35384245]; FLT4 (IntAct/BioGRID) [PMID 35384245]; FZR1 (BioGRID) [PMID 33306668]; G3BP2 (BioGRID) [PMID 35831314]; GABRA1 (BioGRID) [PMID 36030824]; GATA3 (IntAct/BioGRID) [PMID 34591612, 35140242]; GCH1 (IntAct) [PMID 30833792]; GEMIN2 (BioGRID) [PMID 23112048]; GEMIN4 (BioGRID) [PMID 23112048]; GEMIN5 (BioGRID) [PMID 23112048]; GEMIN8 (BioGRID) [PMID 23112048]; GJA1 (BioGRID) [PMID 33857489, 35391932]; GNL1 (BioGRID) [PMID 35831314]; GPSM1 (BioGRID) [PMID 20305814]; GRB10 (IntAct/BioGRID) [PMID 31980649]; GRK5 (BioGRID) [PMID 22952844]; GTF3C3 (BioGRID) [PMID 35831314]; H2AC14 (BioGRID) [PMID 35831314]; HADHA (BioGRID) [PMID 35831314]; HCN3 (DIP) [PMID 26596467].
USP9X interacts with HDAC5 (BioGRID) [PMID 21081666]; HDAC6 (IntAct/BioGRID) [PMID 23752268]; HECTD1 (BioGRID) [PMID 33711283]; HECW2 (BioGRID) [PMID 24163370]; HEXIM1 (BioGRID) [PMID 29845934]; HEXIM2 (IntAct/BioGRID) [PMID 28514442, 33961781]; HIF1A (BioGRID) [PMID 34592152]; HMGA1 (BioGRID) [PMID 35163710]; HNRNPH1 (BioGRID) [PMID 35271311]; HNRNPM (IntAct/BioGRID) [PMID 30021884]; HOOK2 (IntAct) [PMID 34882091]; HSPA1A (BioGRID/HPRD) [PMID 16306228, 32687490]; HSPA1B (BioGRID/HPRD) [PMID 16306228, 32687490]; HSPA7 (BioGRID) [PMID 32687490]; HSPA8 (BioGRID) [PMID 32687490]; HTT (IntAct) [PMID 17500595]; HUWE1 (IntAct/DIP/BioGRID) [PMID 20023629, 21907705, 35831314]; IGBP1 (BioGRID) [PMID 22939629]; IGF1R (BioGRID) [PMID 30338032]; IKBKB (HPRD) [PMID 14743216]; IKBKG (HPRD) [PMID 14743216]; IQCB1 (BioGRID) [PMID 28498859, 30584065]; IRAK1 (IntAct/BioGRID) [PMID 32707033]; IRS1 (BioGRID) [PMID 30338032]; IRS2 (BioGRID) [PMID 30338032].
USP9X interacts with IRS4 (IntAct/BioGRID) [PMID 25036637]; ITCH (BioGRID) [PMID 17038327, 19341794, 26508657]; JAK3 (IntAct/BioGRID) [PMID 32707033]; JUN (IntAct) [PMID 20195357]; KATNIP (IntAct) [PMID 26714646]; KCTD20 (HPRD) [PMID 14676191]; KDF1 (BioGRID) [PMID 32239614]; KDM1A (BioGRID) [PMID 31833203]; KDM4C (BioGRID) [PMID 33558705]; KDM6B (BioGRID) [PMID 30224337]; KIF14 (BioGRID) [PMID 31586073]; KIF21A (BioGRID) [PMID 35831314]; KIFBP (BioGRID) [PMID 35831314]; KLF4 (BioGRID) [PMID 34114341]; KLHL12 (BioGRID) [PMID 35120648]; KPNA1 (BioGRID) [PMID 35831314]; KPNA3 (BioGRID) [PMID 35831314]; KPNA4 (BioGRID) [PMID 35831314]; KPNA5 (IntAct) [PMID 22810585]; KRT8 (BioGRID) [PMID 34079125]; KSR2 (IntAct/BioGRID) [PMID 32707033]; LATS1 (BioGRID) [PMID 28720576]; LATS2 (IntAct/BioGRID) [PMID 24255178, 28720576, 29183995, 32707033]; LGALS9 (BioGRID) [PMID 31995728]; LMBR1L (BioGRID) [PMID 31073040].
USP9X interacts with LMNB1 (BioGRID) [PMID 34079125]; LMTK2 (IntAct/BioGRID) [PMID 35384245]; LNX1 (BioGRID) [PMID 29121065]; LRRK2 (IntAct) [PMID 31046837]; LTK (IntAct/BioGRID) [PMID 35384245]; MACROH2A1 (BioGRID) [PMID 35831314]; MAFB (BioGRID) [PMID 31822558]; MAGED1 (BioGRID) [PMID 22544753]; MAGED4 (BioGRID) [PMID 22544753]; MAGED4B (BioGRID) [PMID 22544753]; MALT1 (BioGRID) [PMID 23690623]; MAP1B (BioGRID) [PMID 35831314]; MAP2K3 (IntAct/BioGRID) [PMID 31980649]; MAP3K1 (IntAct) [PMID 14743216]; MAP3K10 (IntAct/BioGRID) [PMID 32707033]; MAP3K14 (HPRD) [PMID 14743216]; MAP3K21 (IntAct/BioGRID) [PMID 32707033]; MAP3K5 (BioGRID) [PMID 20005844]; MAP3K7 (BioGRID) [PMID 31995728]; MAPK6 (IntAct) [PMID 29426014]; MARCHF7 (BioGRID) [PMID 18410486, 22544753]; MARK4 (IntAct/BioGRID/HPRD) [PMID 14676191, 16306228, 18254724]; MAST1 (IntAct/BioGRID) [PMID 32707033]; MATR3 (BioGRID) [PMID 29884807]; MCL1 (IntAct/DIP/BioGRID) [PMID 20023629, 21566062, 21907705, 23097624, 23171055, 34079080 and 2 more].
USP9X interacts with MCM2 (BioGRID) [PMID 25963833]; MERTK (IntAct/BioGRID) [PMID 35384245]; MEX3C (IntAct) [PMID 22863774]; MIB1 (BioGRID) [PMID 24239288, 31462741]; MINDY4 (BioGRID) [PMID 29795372]; MINK1 (IntAct/BioGRID) [PMID 32707033]; MOB3C (BioGRID) [PMID 37536630]; MSR1 (BioGRID) [PMID 35389885]; MTCL1 (HPRD) [PMID 14676191]; MTMR1 (BioGRID) [PMID 35271311]; MTOR (BioGRID) [PMID 22544753]; MYBBP1A (HPRD) [PMID 14676191]; MYC (IntAct) [PMID 17353931]; MYO10 (BioGRID) [PMID 36861887]; MYO3B (IntAct/BioGRID) [PMID 32707033]; MZF1 (BioGRID) [PMID 33961781]; NANOG (BioGRID) [PMID 26687479, 34592152]; NEK6 (IntAct/BioGRID) [PMID 17353931]; NEURL4 (IntAct) [PMID 29426014]; NFE2L2 (BioGRID) [PMID 32442538]; NFKB1 (BioGRID) [PMID 27609421]; NFKB2 (IntAct/DIP/HPRD) [PMID 14743216]; NFKBIL1 (BioGRID) [PMID 33961781]; NFX1 (BioGRID) [PMID 17267499, 31059266]; NIFK (BioGRID) [PMID 34079125].
USP9X interacts with NR3C1 (BioGRID) [PMID 31182584]; NRP1 (BioGRID) [PMID 36653359]; NT5C2 (BioGRID) [PMID 35831314]; NTRK1 (BioGRID) [PMID 25921289]; NUAK1 (IntAct/BioGRID/HPRD) [PMID 16306228, 18254724, 24785407, 32707033]; NUAK2 (IntAct/BioGRID) [PMID 32707033]; NUBP2 (BioGRID) [PMID 22939629]; NUDCD1 (IntAct) [PMID 29021621]; NUDCD2 (BioGRID) [PMID 22939629]; OTUD4 (BioGRID) [PMID 25944111]; P2RY6 (IntAct) [PMID 30833792]; PAK4 (IntAct/BioGRID) [PMID 32707033]; PAK6 (IntAct/BioGRID) [PMID 32707033]; PBX1 (BioGRID) [PMID 30718275]; PCGF1 (BioGRID) [PMID 26687479]; PCM1 (BioGRID) [PMID 28620049, 30584065]; PEF1 (BioGRID) [PMID 35120648]; PEG10 (IntAct/BioGRID) [PMID 26186194, 28514442, 33961781]; PEX3 (BioGRID) [PMID 34079125]; PEX5 (BioGRID) [PMID 22371489]; PGRMC1 (BioGRID) [PMID 31067491]; PHAX (BioGRID) [PMID 35831314]; PHB1 (IntAct) [PMID 20195357]; PIK3R2 (BioGRID) [PMID 35271311]; PIP4K2C (BioGRID) [PMID 33961781].
USP9X interacts with PJA1 (BioGRID) [PMID 22544753]; PKN3 (IntAct/BioGRID) [PMID 32707033]; PLCD4 (BioGRID) [PMID 33961781]; PLEKHA4 (BioGRID) [PMID 31091453]; PNMA1 (HPRD) [PMID 14676191]; PNMA2 (HPRD) [PMID 14676191]; POU5F1 (BioGRID) [PMID 26687479]; PPM1B (BioGRID) [PMID 37506885]; PPP1R14B (BioGRID) [PMID 36484700]; PPP2CB (HPRD) [PMID 14676191]; PPP2R1A (HPRD) [PMID 14676191]; PRICKLE1 (BioGRID) [PMID 25763846]; PRICKLE2 (BioGRID) [PMID 25763846]; PRKAA2 (BioGRID) [PMID 35390516]; PRKCI (HPRD) [PMID 14676191]; PRKD1 (IntAct/BioGRID) [PMID 31980649]; PRKN (BioGRID) [PMID 35256949, 35509820]; PRMT1 (BioGRID) [PMID 34728620]; PRPF8 (BioGRID) [PMID 26344197, 35831314]; PSD4 (BioGRID) [PMID 20339350]; PSMA4 (BioGRID) [PMID 22939629]; PSMB4 (BioGRID) [PMID 22939629]; PSMB8 (BioGRID) [PMID 22939629]; PTEN (BioGRID) [PMID 31685992]; PTGES (BioGRID) [PMID 31285948].
USP9X interacts with PTPDC1 (IntAct/BioGRID) [PMID 27880917]; PTPN11 (IntAct) [PMID 35384245]; PTPN14 (BioGRID) [PMID 27432908]; PTPN21 (IntAct/BioGRID) [PMID 27880917]; PYCR3 (BioGRID) [PMID 33961781]; RAC1 (BioGRID) [PMID 31871319]; RAC2 (BioGRID) [PMID 31871319]; RAMP3 (HPRD) [PMID 14676191]; RASSF10 (IntAct/BioGRID) [PMID 24366813]; RBM14 (BioGRID) [PMID 35271311]; RBM45 (IntAct/BioGRID) [PMID 26979993]; RC3H1 (BioGRID) [PMID 30209976]; RCHY1 (BioGRID) [PMID 34091597]; RECQL4 (BioGRID) [PMID 29229926, 34921745]; REL (HPRD) [PMID 14743216]; RELA (HPRD) [PMID 14743216]; RELB (IntAct) [PMID 14743216]; RET (BioGRID) [PMID 28620049, 30584065]; RHOA (BioGRID) [PMID 31871319]; RHOB (BioGRID) [PMID 31871319]; RHOBTB1 (BioGRID) [PMID 31871319]; RHOBTB2 (BioGRID) [PMID 31871319]; RHOD (BioGRID) [PMID 31871319]; RHOF (BioGRID) [PMID 31871319]; RHOG (BioGRID) [PMID 31871319].
USP9X interacts with RHOH (BioGRID) [PMID 31871319]; RHOJ (BioGRID) [PMID 31871319]; RHOU (BioGRID) [PMID 31871319]; RHOV (BioGRID) [PMID 31871319]; RICTOR (BioGRID) [PMID 22544753, 33378666]; RIN3 (IntAct/BioGRID) [PMID 32552912]; RMC1 (IntAct/BioGRID) [PMID 33144569]; RND2 (BioGRID) [PMID 31871319]; RNF115 (BioGRID) [PMID 30689267]; RNF41 (HPRD) [PMID 14676191]; RNF6 (BioGRID) [PMID 35926709]; RPN2 (BioGRID) [PMID 36168628]; RPS18 (DIP) [PMID 26596467]; RPS27A (DIP/BioGRID) [PMID 20023629, 22939629, 36484700]; RPS3A (BioGRID) [PMID 35831314]; RPS6KA1 (IntAct/BioGRID) [PMID 31980649]; RPS6KA2 (IntAct/BioGRID) [PMID 32707033]; RPS6KA3 (IntAct/BioGRID) [PMID 32707033]; RPS6KB2 (BioGRID) [PMID 25324306]; RPTOR (BioGRID) [PMID 22544753]; RSPH1 (IntAct) [PMID 35914814]; RUFY1 (BioGRID) [PMID 36282215]; RUVBL1 (BioGRID) [PMID 22544753]; SAV1 (BioGRID) [PMID 28720576]; SEC23A (BioGRID) [PMID 22939629].
USP9X interacts with SEC24C (BioGRID) [PMID 22939629]; SEC61B (BioGRID) [PMID 34079125]; SFI1 (BioGRID) [PMID 31197030]; SGTA (BioGRID) [PMID 35895711]; SHC1 (IntAct/BioGRID) [PMID 19380743, 31980649]; SIRT6 (BioGRID) [PMID 34244565]; SIRT7 (BioGRID) [PMID 22586326]; SMAD1 (BioGRID) [PMID 19135894, 33933467]; SMAD2 (BioGRID/HPRD) [PMID 19135894]; SMAD3 (BioGRID) [PMID 19135894]; SMAD4 (IntAct/BioGRID/HPRD) [PMID 19135894, 28115363]; SMARCA4 (HPRD) [PMID 14676191]; SMN1 (BioGRID) [PMID 23112048, 35271311]; SMN2 (BioGRID) [PMID 23112048, 35271311]; SMURF1 (BioGRID) [PMID 23184937]; SNAI1 (BioGRID) [PMID 35506169]; SNCA (BioGRID) [PMID 22065755, 36634849]; SNRNP200 (BioGRID) [PMID 22939629, 35831314]; SNRNP70 (BioGRID) [PMID 29802200]; SNRPB (BioGRID) [PMID 23112048]; SOD1 (IntAct/BioGRID) [PMID 26496610]; SOX2 (IntAct/BioGRID) [PMID 23667531, 31605775]; SPDL1 (BioGRID) [PMID 30258100]; SRRM1 (BioGRID) [PMID 35831314]; SRSF4 (BioGRID) [PMID 35831314].
USP9X interacts with SRSF6 (BioGRID) [PMID 35831314]; SRXN1 (BioGRID) [PMID 22939629]; ST6GALNAC6 (BioGRID) [PMID 32140098]; STAU1 (BioGRID) [PMID 30948266]; STIL (BioGRID) [PMID 31197030]; STIP1 (BioGRID) [PMID 33239621]; STMN2 (HPRD) [PMID 14743216]; SUMO2 (BioGRID) [PMID 32786267]; SUPV3L1 (IntAct/BioGRID) [PMID 28514442, 33961781]; SUV39H1 (IntAct/BioGRID) [PMID 28514442, 33961781]; TCF25 (BioGRID) [PMID 35271311]; TCP1 (BioGRID) [PMID 22863883]; TDRD3 (BioGRID) [PMID 28101374]; TEK (IntAct/BioGRID) [PMID 35384245]; TERF1 (BioGRID) [PMID 20811636]; TERF2 (BioGRID) [PMID 20811636]; TES (BioGRID) [PMID 28378594]; TIAM1 (IntAct) [PMID 35914814]; TIPARP (BioGRID) [PMID 35439318]; TMEM192 (BioGRID) [PMID 31995728]; TNK1 (IntAct/BioGRID) [PMID 32707033]; TNPO1 (BioGRID) [PMID 35831314]; TP53 (BioGRID) [PMID 31570706]; TPT1 (BioGRID) [PMID 28846114]; TRIM25 (BioGRID) [PMID 29117863].
USP9X interacts with TRIM33 (BioGRID) [PMID 36261009]; TRIM67 (BioGRID) [PMID 36215168]; TSC22D1 (IntAct) [PMID 17353931]; TSR1 (BioGRID) [PMID 35831314]; TTK (BioGRID) [PMID 29721084]; TTLL12 (BioGRID) [PMID 22939629]; TUBB4B (BioGRID) [PMID 35831314]; TXNIP (BioGRID) [PMID 29378950]; UBA52 (DIP/BioGRID) [PMID 20023629, 22939629]; UBB (DIP/BioGRID) [PMID 20023629, 22939629]; UBC (IntAct/DIP/BioGRID) [PMID 20023629, 22939629, 23287719, 29576527, 30914461, 33141564 and 2 more]; UBE2B (BioGRID) [PMID 22939629]; UBE2C (BioGRID) [PMID 22939629]; UBE2D1 (BioGRID) [PMID 11278995, 22939629]; UBE2D2 (BioGRID) [PMID 22939629]; UBE2L3 (BioGRID) [PMID 22939629]; UBE2V2 (BioGRID) [PMID 22939629]; UBE4B (BioGRID) [PMID 22939629]; UBL7 (BioGRID) [PMID 22939629]; UBQLN1 (BioGRID) [PMID 22939629]; UBQLN2 (BioGRID) [PMID 22939629]; UBR4 (BioGRID) [PMID 22939629, 35831314]; UBXN1 (BioGRID) [PMID 22939629]; UBXN7 (BioGRID) [PMID 22939629]; UCHL3 (BioGRID) [PMID 22939629].
USP9X interacts with UFC1 (BioGRID) [PMID 22939629]; UFM1 (BioGRID) [PMID 22939629]; UNK (BioGRID) [PMID 22939629, 25737280]; USP34 (BioGRID) [PMID 22939629]; USP7 (DIP/BioGRID/HPRD) [PMID 14676191, 26596467, 30224337, 35926709]; VARS1 (BioGRID) [PMID 35831314]; VHL (BioGRID) [PMID 27517496]; VIRMA (BioGRID) [PMID 29507755]; WDR54 (BioGRID) [PMID 33961781]; WWC1 (BioGRID) [PMID 28720576]; WWOX (BioGRID) [PMID 30619736]; WWP1 (BioGRID) [PMID 31340145, 33961781]; WWP2 (BioGRID) [PMID 25071155, 31048545, 33961781]; XPO1 (BioGRID) [PMID 26673895]; YAP1 (BioGRID) [PMID 22939629, 26598551, 29449692]; YWHAE (HPRD) [PMID 16306228]; YWHAH (HPRD) [PMID 14676191]; YWHAZ (HPRD) [PMID 14676191, 16306228]; ZBTB38 (BioGRID) [PMID 29490077]; ZFYVE19 (BioGRID) [PMID 22939629]; ZNF263 (IntAct/BioGRID) [PMID 28514442, 33961781]; ZNF408 (IntAct/BioGRID) [PMID 28514442, 33961781]; ZNF516 (IntAct) [PMID 28947780]; ZNF598 (BioGRID) [PMID 28685749, 33507233]; ZNF746 (BioGRID) [PMID 25315684].
USP9X interacts with ZNF764 (BioGRID) [PMID 33961781]; ZNHIT2 (BioGRID) [PMID 28561026]; ZNRD2 (BioGRID) [PMID 22939629]; ZRANB1 (BioGRID) [PMID 35944360]; ZYX (BioGRID) [PMID 22939629].
USP9X is in a complex with ITCH (CORUM) [PMID 17038327].